GO term: G-protein beta/gamma-subunit complex binding
Species: Drosophila melanogaster
Database: Gene Ontology annotations
Description: Binding to a complex of G-protein beta/gamma subunits.
Identifier: GO:0031683
Parent terms: is a protein-containing complex binding
Aspect: molecular function
Evidence codes: IEA electronic annotation

Genes annotated directly: enables, IEA (8):
Galphas, Galphai, cta, Galphao, Galphaq, CG17760, Galphaf, CG30054
